Compounds and their targets, Probes & Drugs
Organism: Homo sapiens

WAY-116358: SMN1 (biochemical pActivity 6.55); ALDH1A1 (biochemical pActivity 4.45)
PD057059: SMN1 (biochemical pActivity 6.6); TSHR (biochemical pActivity 4.7); ALDH1A1 (biochemical pActivity 5.05)
PD232292: SMN1 (biochemical pActivity 6.65); LMNA (biochemical pActivity 4.45); ALDH1A1 (biochemical pActivity 4.6)
PD229359: SMN1 (biochemical pActivity 6.65); MAPK1 (biochemical pActivity 4.8)
PD232389: SMN1 (biochemical pActivity 6.7)
WAY-329143: SMN1 (biochemical pActivity 6.95)
PD227846: SMN1 (biochemical pActivity 6.95); NS1 (biochemical pActivity 6.45)
PD228279: SMN1 (biochemical pActivity 7.0); MAPT (biochemical pActivity 4.6); TP53 (biochemical pActivity 4.9)
PD232881: SMN1 (biochemical pActivity 7.0); MAPT (biochemical pActivity 5.2); AMPC (biochemical pActivity 5.35)
PD230944: SMN1 (biochemical pActivity 7.0); NPSR1 (biochemical pActivity 5.0)
PD233927: SMN1 (biochemical pActivity 7.05)
WAY-297382: SMN1 (biochemical pActivity 7.1); FTL (biochemical pActivity 4.3)
PD228696: SMN1 (biochemical pActivity 7.15); ALDH1A1 (biochemical pActivity 4.4)
PD233536: SMN1 (biochemical pActivity 7.15); RORC (biochemical pActivity 5.25)
WAY-352424: SMN1 (biochemical pActivity 7.35); MAPT (biochemical pActivity 4.4); NPSR1 (biochemical pActivity 5.0)
PD228799: SMN1 (biochemical pActivity 7.4)
WAY-304910: SMN1 (biochemical pActivity 7.45)
PD228719: SMN1 (biochemical pActivity 7.5)
PD232209: SMN1 (biochemical pActivity 7.5)
PD233680: SMN1 (biochemical pActivity 7.5); NPSR1 (biochemical pActivity 5.1)
PD227823: SMN1 (biochemical pActivity 7.65); HPGD (biochemical pActivity 5.25)
WAY-388802: SMN1 (biochemical pActivity 7.9)
PD233206: SMN1 (biochemical pActivity 7.95)
PD229780: SMN1 (biochemical pActivity 7.95); POLB (biochemical pActivity 4.05)
PD226419: SMN1 (biochemical pActivity 8.05)
PD226113: SMN1 (biochemical pActivity 8.3)
PD231119: SMN1 (biochemical pActivity 8.35)
PD229409: SMN1 (biochemical pActivity 8.4)
WAY-335445: SMN1 (biochemical pActivity 8.49); ALDH1A1 (biochemical pActivity 4.35)
PD230926: SMN1 (biochemical pActivity 8.49); ALDH1A1 (biochemical pActivity 5.1); HPGD (biochemical pActivity 4.8)
WAY-304258: SMN1 (biochemical pActivity 8.49); POLB (biochemical pActivity 4.05)
PD216993: SMN1 (biochemical pActivity 8.55)
benzyl(1-phenylbut-3-en-1-yl)amine: SMN1 (biochemical pActivity 8.66)
WAY-338134: SMN1 (cellular pActivity 5.75)
SJ000063181: SMN1 (cellular pActivity 5.82)
PD242659: SMN1 (cellular pActivity 6.54)
PURMORPHAMINE: SMO (agonist; biochemical pActivity 6.0; cellular pActivity 5.82); SHH (cellular pActivity 6.0); SCTR (cellular pActivity 7.17)
SAG: SMO (agonist; biochemical pActivity 8.52); FZD6 (partial agonist; biochemical pActivity 5.6)
GSA-10: SMO (allosteric modulator; biochemical pActivity 5.92; cellular pActivity 5.92)
SANT-2: SMO (antagonist; biochemical pActivity 7.52); SHH (cellular pActivity 7.26)
